RNA ligase (GTP) activity
Rattus norvegicus, Gene Ontology annotations

Catalysis of the joining of an RNA with 3'-phosphate or 2',3'-cyclic-phosphate ends to an RNA with 5'-hydroxy ends according to either (i) a 3'-end 3'-phospho-ribonucleotide-RNA + a 5'-end dephospho-ribonucleoside-RNA + GTP = a ribonucleotidyl-ribonucleotide-RNA + diphosphate + GMP; or (ii) a 3'-end 2',3'-cyclophospho-ribonucleotide-RNA + a 5'-end dephospho-ribonucleoside-RNA + GTP + H2O = a ribonucleotidyl-ribonucleotide-RNA + diphosphate + GMP + H+.

Identifier: GO:0170057
Synonyms: 3'-phosphate/5'-hydroxy nucleic acid ligase activity
Parent terms: is a RNA ligase activity
Aspect: molecular function
Evidence codes: IBA biological aspect of ancestor; IEA electronic annotation; ISO sequence orthology; ISS sequence or structural similarity

Genes annotated directly (2):
- Rtcb (RNA 2',3'-cyclic phosphate and 5'-OH ligase): contributes to, ISO | enables, IEA; ISS; IBA; ISO
- Zbtb8os (zinc finger and BTB domain containing 8 opposite strand): contributes to, ISO
